terminal bouton
Homo sapiens, Harmonizome dataset COMPARTMENTS Curated Protein Localization Evidence Scores

Terminal inflated portion of the axon, containing the specialized apparatus necessary to release neurotransmitters. The axon terminus is considered to be the whole region of thickening and the terminal bouton is a specialized region of it. (Gene Ontology, GO_0043195)

Set type: cellular component
Association: protein-cellular component associations by integrating evidence from manual literature curation
Measurement: association by literature curation

Genes (39):
- CABP4 (calcium binding protein 4)
- AAK1 (AP2 associated kinase 1)
- GRIK3 (glutamate ionotropic receptor kainate type subunit 3)
- RAB5A (RAB5A, member RAS oncogene family)
- LRRK2 (leucine rich repeat kinase 2)
- UNC13B (unc-13 homolog B)
- RAB3A (RAB3A, member RAS oncogene family)
- GRIN1 (glutamate ionotropic receptor NMDA type subunit 1)
- TBC1D24 (TBC1 domain family member 24)
- GHRH (growth hormone releasing hormone)
- CAD (carbamoyl-phosphate synthetase 2, aspartate transcarbamylase, and dihydroorotase)
- PTPRN2 (protein tyrosine phosphatase receptor type N2)
- AP3D1 (adaptor related protein complex 3 subunit delta 1)
- CCK (cholecystokinin)
- SNCA (synuclein alpha)
- L1CAM (L1 cell adhesion molecule)
- SEPTIN5 (septin 5)
- NTRK2 (neurotrophic receptor tyrosine kinase 2)
- ILK (integrin linked kinase)
- PRSS12 (serine protease 12)
- HCN4 (hyperpolarization activated cyclic nucleotide gated potassium channel 4)
- CALCA (calcitonin related polypeptide alpha)
- OXT (oxytocin/neurophysin I prepropeptide)
- CNGB1 (cyclic nucleotide gated channel subunit beta 1)
- PFN2 (profilin 2)
- TH (tyrosine hydroxylase)
- SNCB (synuclein beta)
- P2RX3 (purinergic receptor P2X 3)
- P2RX2 (purinergic receptor P2X 2)
- P2RX4 (purinergic receptor P2X 4)
- DRD4 (dopamine receptor D4)
- ADORA1 (adenosine A1 receptor)
- GRIK4 (glutamate ionotropic receptor kainate type subunit 4)
- GRIK5 (glutamate ionotropic receptor kainate type subunit 5)
- OPHN1 (oligophrenin 1)
- GRM4 (glutamate metabotropic receptor 4)
- ADCYAP1 (adenylate cyclase activating polypeptide 1)
- NMU (neuromedin U)
- SLC18A2 (solute carrier family 18 member A2)
